Gene set: Ephrin signaling
Species: Homo sapiens
Database: Harmonizome dataset Reactome Pathways 2024
Link: https://reactome.org/PathwayBrowser/#/R-HSA-3928664
Set type: pathway
Association: protein-pathway associations from curated pathways
Measurement: association by literature curation

Genes (19):
EFNB1 ARHGEF7 EPHB3 EPHB2 EFNB2 RAC1 EPHB4 MYL12A SDCBP PAK2 PAK3 FYN EPHB6 EFNB3 EPHB1 SRC NCK2 PAK1 GIT1
